Organism: Macaca mulatta
Source: Gene Ontology annotations
Aspect: biological process
Evidence codes: IEA electronic annotation

Genes annotated directly: involved in, IEA (6):
CITED2, DLL1, NOTCH1, NOTCH2, PITX2, ZIC3

GO term: left/right axis specification
The establishment, maintenance and elaboration of the left/right axis. The left/right axis is defined by a line that runs orthogonal to both the anterior/posterior and dorsal/ventral axes. Each side is defined from the viewpoint of the organism rather of the observer (as per anatomical axes).
Identifier: GO:0070986
Synonyms: left-right axis specification
Parent terms: is a axis specification; part of left/right pattern formation
